# properdin deficiency, X-linked

Organism: Homo sapiens
Source: GenCC gene-disease validity submissions

Genes (1):
- CFP (complement factor properdin): strong (x-linked, Labcorp Genetics (formerly Invitae)) PMID:8530058 PMID:9476131; supportive (x-linked, Orphanet) PMID:8871668

Identifier: MONDO:0010713
